Organism: Mus musculus
Source: miEAA, miRPathDB WikiPathways mature

microRNAs (6):
- mmu-miR-10a-3p
- mmu-miR-127-3p
- mmu-miR-137-3p
- mmu-miR-20a-5p
- mmu-miR-27a-5p
- mmu-miR-7a-5p

microRNA set: Mecp2 and Associated Rett Syndrome
